GO term: monoatomic ion transmembrane transporter activity
Species: Schizosaccharomyces pombe
Database: Gene Ontology annotations
Description: Enables the transfer of an ion from one side of a membrane to the other.
Identifier: GO:0015075
Synonyms: ion transporter activity
Parent terms: is a transmembrane transporter activity
Child terms with annotated genes: monoatomic ion channel activity (30); monoatomic cation transmembrane transporter activity (121); monoatomic anion transmembrane transporter activity (6); active monoatomic ion transmembrane transporter activity (39)
Aspect: molecular function
Evidence codes: IEA electronic annotation

Genes annotated directly (1):
- fsf1 (sideroflexin Fsf1): enables, IEA

Further genes annotated to more specific terms (126):
atp3, mrs2, pma1, atp1, trk2, atp2, bxi1, atp15, vma4, cox8, SPOM_SPAC2G11.09, thi9, ght3, qcr7, nhe1, vht1, SPOM_SPAC29B12.14C, vma6, pcl1, mmt1, cox13, mme1, itr1, SPOM_SPAC24H6.13, cta3,
cyt1, ght6, zrt1, cob1, vcx1, ccc2, vma11, vhc1, ctr5, zip3, atp14, zip2, msy2, ght1, vma7, vma10, ght4, atp18, zrg17, cox3, cch1, atp4, atp20, pdt1, SPOM_SPAC3A12.06C,
cox9, itr2, mnr2, vma1, vma16, SPOM_SPBC19C7.11, cox7, ctr6, SPOM_SPAC1B3.15C, fet4, nic1, por1, vma5, SPOM_SPCC18.02, qcr10, fur4, vma8, vma9, trk1, pkd2, gdt2, pmc1, rip1, cox12, cox2,
qcr2, atp7, mrs3, msy1, atp17, atp19, pma2, kha1, atp6, SPOM_SPBC1652.02, ght2, cox6, fip1, ght5, fex2, SPOM_SPCC1672.11C, gdt1, atp8, sut1, yam8, SPOM_SPBC27B12.12C, odc1, ght8, cox4, atp16,
ctr4, sod22, vma2, tim11, mfc1, SPOM_SPAC15A10.06, fex1, rsn1, pmr1, sst1, atp9, cox1, vma13, zhf1, atp5, mae1, qcr6, trp1322, mam301, SPOM_SPBC887.02, SPOM_SPAC4G8.08, vma3, SPOM_SPBC1703.13C, cox5, cis4,
vph1
